Gene set: TG(22:2(13Z,16Z)/20:4(8Z,11Z,14Z,17Z)/22:2(13Z,16Z))
Species: Homo sapiens
Database: Harmonizome dataset HMDB Metabolites of Enzymes
Link: http://www.hmdb.ca/metabolites/HMDB54591
Set type: metabolite
Association: protein-metabolite associations by manual literature curation
Measurement: association by literature curation

Genes (34):
- APOA5 (apolipoprotein A5)
- SLC27A1 (solute carrier family 27 member 1)
- DGAT1 (diacylglycerol O-acyltransferase 1)
- CPT2 (carnitine palmitoyltransferase 2)
- MOGAT1 (monoacylglycerol O-acyltransferase 1)
- LPL (lipoprotein lipase)
- LIPE (lipase E, hormone sensitive type)
- MTTP (microsomal triglyceride transfer protein)
- LIPA (lipase A, lysosomal acid type)
- P4HB (prolyl 4-hydroxylase subunit beta)
- CPT1B (carnitine palmitoyltransferase 1B)
- PNPLA3 (patatin like domain 3, 1-acylglycerol-3-phosphate O-acyltransferase)
- APOA1 (apolipoprotein A1)
- APOB (apolipoprotein B)
- CD36 (CD36 molecule (CD36 blood group))
- MOGAT2 (monoacylglycerol O-acyltransferase 2)
- PNLIPRP2 (pancreatic lipase related protein 2 (gene/pseudogene))
- CEL (carboxyl ester lipase)
- PNPLA4 (patatin like domain 4, phospholipase and triacylglycerol lipase)
- LIPG (lipase G, endothelial type)
- PLB1 (phospholipase B1)
- CES1 (carboxylesterase 1)
- LIPF (lipase F, gastric type)
- APOC3 (apolipoprotein C3)
- DGAT2 (diacylglycerol O-acyltransferase 2)
- CPT1A (carnitine palmitoyltransferase 1A)
- APOA4 (apolipoprotein A4)
- MOGAT3 (monoacylglycerol O-acyltransferase 3)
- MGLL (monoglyceride lipase)
- APOE (apolipoprotein E)
- CETP (cholesteryl ester transfer protein)
- PNLIP (pancreatic lipase)
- LIPC (lipase C, hepatic type)
- PNLIPRP1 (pancreatic lipase related protein 1)
